Gene set: PMC6824333-peerj-07-7975-s009.txt--PDK2 PDK2
Species: Homo sapiens
Database: Enrichr library Rummagene kinases
Study: PMC6824333
Set type: gene sets mined from supplementary tables of open-access papers
Resource: https://rummagene.com/

Genes (17):
- EIF2AK2 (eukaryotic translation initiation factor 2 alpha kinase 2)
- COMMD7 (COMM domain containing 7)
- FOXO4 (forkhead box O4)
- AKIRIN2 (akirin 2)
- FOXO3 (forkhead box O3)
- ELOVL2 (ELOVL fatty acid elongase 2)
- CRELD2 (CRELD disulfide isomerase 2)
- GPHA2 (glycoprotein hormone subunit alpha 2)
- IGF1 (insulin like growth factor 1)
- CSPG4 (chondroitin sulfate proteoglycan 4)
- STXBP3 (syntaxin binding protein 3)
- PDCD4 (programmed cell death 4)
- COPZ1 (coat protein complex I subunit zeta 1)
- STC2 (stanniocalcin 2)
- NCAPG2 (non-SMC condensin II complex subunit G2)
- GLYAT (glycine-N-acyltransferase)
- CREB3L3 (cAMP responsive element binding protein 3 like 3)
